GO term: 11-beta-hydroxysteroid dehydrogenase (NADP+) activity
Species: Rattus norvegicus
Database: Gene Ontology annotations
Description: Catalysis of the reaction: an 11-beta-hydroxysteroid + NADP+ = an 11-oxosteroid + NADPH + H+.
Identifier: GO:0070524
Parent terms: is a steroid dehydrogenase activity, acting on the CH-OH group of donors, NAD or NADP as acceptor
Aspect: molecular function
Evidence codes: IBA biological aspect of ancestor; IEA electronic annotation; ISO sequence orthology

Genes annotated directly (1):
- Hsd11b1 (hydroxysteroid 11-beta dehydrogenase 1): enables, IEA; IBA; ISO
